Organism: Homo sapiens
Source: Probes & Drugs

Targets (8):
- PI4KA (phosphatidylinositol 4-kinase alpha): biochemical pActivity 6.24
- PIK3CB (phosphatidylinositol-4,5-bisphosphate 3-kinase catalytic subunit beta): biochemical pActivity 6.55
- PI4KB (phosphatidylinositol 4-kinase beta): biochemical pActivity 6.52
- PIK3CG (phosphatidylinositol-4,5-bisphosphate 3-kinase catalytic subunit gamma): biochemical pActivity 6.69
- PIK3C3 (phosphatidylinositol 3-kinase catalytic subunit type 3): biochemical pActivity 5.74
- PIK3CD (phosphatidylinositol-4,5-bisphosphate 3-kinase catalytic subunit delta): biochemical pActivity 8.22; cellular pActivity 8.37
- PIK3CA (phosphatidylinositol-4,5-bisphosphate 3-kinase catalytic subunit alpha): biochemical pActivity 7.2
- PIK3C2B (phosphatidylinositol-4-phosphate 3-kinase catalytic subunit type 2 beta): biochemical pActivity 6.05

Compound: CHMFL-PI3KD-317
